Organism: Mus musculus
Source: PathWhiz, Enrichment Map gene sets
Note: members projected from human orthologs

Genes (13):
Galm, Pklr, Pfkm, G6pc1, Aldoa, Slc2a2, Hk2, Pgam1, Eno1b, Pgam2, Bpgm, Pgk1, Gpi1

Pathway: Glycogenosis, Type VII. Tarui Disease
Identifier: PW000507
